cycloartenol synthase activity
Arabidopsis thaliana, Gene Ontology annotations

Catalysis of the reaction: (S)-2,3-epoxysqualene = cycloartenol.

Identifier: GO:0016871
Synonyms: oxidosqualene:cycloartenol cyclase activity
Parent terms: is a oxidosqualene cyclase activity
Aspect: molecular function
Evidence codes: IDA direct assay; IEA electronic annotation

Genes annotated directly (1):
- CAS1 (cycloartenol synthase 1): enables, IDA PMID:7505443; IEA
